Organism: Homo sapiens
Source: Harmonizome dataset GO Biological Process Annotations 2015
Set type: biological process

Genes (7):
- NAGA (alpha-N-acetylgalactosaminidase)
- GBA3 (glucosylceramidase beta 3 (gene/pseudogene))
- ABHD10 (abhydrolase domain containing 10, depalmitoylase)
- FUCA1 (alpha-L-fucosidase 1)
- FUCA2 (alpha-L-fucosidase 2)
- GLA (galactosidase alpha)
- GBA2 (glucosylceramidase beta 2)

Gene list: glycoside catabolic process
The chemical reactions and pathways resulting in the breakdown of glycosides, compounds in which a glycosyl group is substituted into a hydroxyl, thiol or selenol group in another compound. (Gene Ontology, GO_0016139)
Link: http://amigo.geneontology.org/amigo/term/GO:0016139
